# channel activity (GO:0015267)

Organism: Caenorhabditis elegans
Source: WormEnrichr library GO Molecular Function GeneRIF Predicted zscore
Set type: genes predicted for the term from their co-expression with genes already linked to it

Genes (200):
aat-5, abts-3, aex-3, aex-6, aexr-3, amt-3, arcp-1, arrd-17, atln-2, avr-14, bug-1, C03H5.6, C26D10.6, cab-1, cah-6, cal-4, camt-1, ccb-1, cdka-1, ceh-18, cest-19, cha-1, cho-1, ckr-2, clh-2,
clip-1, cmk-1, cpna-5, daf-37, daf-5, dgk-1, dgk-3, dgk-5, DH11.5, dlk-1, dmsr-1, dmsr-8, dop-1, dop-2, dop-5, dyc-1, dyn-1, eat-4, egl-10, egl-19, egl-2, egl-21, egl-8, exp-2, F10E7.9,
F19C6.3, F21D12.3, F28E10.1, F32B5.7, F54C9.7, F54G2.1, flp-1, flp-18, frm-3, frm-8, gar-1, gar-2, gbb-1, gbb-2, glb-24, glb-25, glc-3, glr-5, gpa-3, gpa-7, gpcp-1, H01G02.3, H10E21.5, hif-1, ida-1,
ilcr-1, inx-1, jip-1, jnk-1, jph-1, K05F1.6, kcc-2, kcnl-1, kin-1, kin-2, kin-29, klp-4, klu-1, kvs-3, lec-3, lev-10, lgc-39, lgc-46, lgc-50, lgc-56, lim-9, lin-14, madd-4, marc-5, mec-1,
mfsd-6, mgl-2, mgl-3, mpz-1, nanp-1, nca-2, ncs-2, ncx-4, nep-11, nep-21, nep-26, nhr-1, nlp-13, nlp-14, nlp-8, npr-2, npr-3, npr-7, nrsn-1, nrx-1, nssp-70, olrn-1, pde-1, pde-3, pde-4,
pdf-1, pdfr-1, pef-1, pghm-1, pitp-1, plc-1, pll-1, prhg-1, ptl-1, qui-1, rab-3, rbf-1, rgs-6, rhgf-1, rimb-1, rpy-1, saeg-1, sbt-1, scd-2, seb-3, shl-1, sipa-1, slo-1, slo-2, sng-1,
snt-1, snt-4, sol-1, srsy-2, sue-1, sul-2, syd-1, T12A7.2, T13H5.1, T28D6.5, tag-180, tax-6, tbc-16, tbc-8, tmc-1, tom-1, tpa-1, trk-1, trp-1, trp-2, twk-17, twk-2, tyra-3, ubc-17, unc-1,
unc-10, unc-103, unc-104, unc-13, unc-14, unc-17, unc-18, unc-2, unc-31, unc-36, unc-41, unc-43, unc-49, unc-58, unc-64, unc-7, unc-77, unc-79, unc-80, unc-9, VM106R.1, W05H12.1, Y54G2A.26, ZC581.9, ZK265.7
